Other symptoms involving abdomen and pelvis
Homo sapiens, Enrichr library PheWeb 2019

Set type: genes mapped to variants associated with a trait
Resource: http://pheweb.sph.umich.edu/

Genes (31):
- ABCB1 (ATP binding cassette subfamily B member 1)
- ASIC2 (acid sensing ion channel subunit 2)
- CAAP1 (caspase activity and apoptosis inhibitor 1)
- CADPS (calcium dependent secretion activator)
- CDH12 (cadherin 12)
- CTC-786C10.1
- DBF4 (DBF4-CDC7 kinase regulatory subunit)
- DDAH1 (dimethylarginine dimethylaminohydrolase 1)
- FLNB (filamin B)
- GALR1 (galanin receptor 1)
- GATA3 (GATA binding protein 3)
- KCNMB2 (potassium calcium-activated channel subfamily M regulatory beta subunit 2)
- KIAA1671 (KIAA1671)
- KRT71 (keratin 71)
- KRT74 (keratin 74)
- NUP210 (nucleoporin 210)
- PCDH10 (protocadherin 10)
- POU2AF2 (POU class 2 homeobox associating factor 2)
- PTPRC (protein tyrosine phosphatase receptor type C)
- ROBO1 (roundabout guidance receptor 1)
- RP11-67H2.1
- RUNDC3B (RUN domain containing 3B)
- SLC25A40 (solute carrier family 25 member 40)
- SLC38A1 (solute carrier family 38 member 1)
- SMARCA2 (SWI/SNF related BAF chromatin remodeling complex subunit ATPase 2)
- SORCS1 (sortilin related VPS10 domain containing receptor 1)
- TAFA2 (TAFA chemokine like family member 2)
- TBC1D16 (TBC1 domain family member 16)
- TMEM244 (transmembrane protein 244)
- TSEN2 (tRNA splicing endonuclease subunit 2)
- TUSC1 (tumor suppressor candidate 1)
